Organism: Candida albicans SC5314
Source: Gene Ontology annotations
Aspect: molecular function
Evidence codes: IBA biological aspect of ancestor

Genes annotated directly (1):
- HFL2 (negative cofactor 2 transcription regulator complex subunit): enables, IBA

Further genes annotated to more specific terms (2):
CAALFM_C202630WA, RRN11

GO term: core promoter sequence-specific DNA binding
Binding to a sequence of DNA that is part of a core promoter region. The core promoter is composed of the transcription start site and binding sites for the RNA polymerase and the basal transcription machinery. The transcribed region might be described as a gene, cistron, or operon.
Identifier: GO:0001046
Parent terms: is a transcription cis-regulatory region binding
Child terms with annotated genes: RNA polymerase I core promoter sequence-specific DNA binding (2)
